isotype switching to IgG isotypes
Homo sapiens, Gene Ontology annotations

The switching of activated B cells from IgM biosynthesis to biosynthesis of an IgG isotype, accomplished through a recombination process involving an intrachromosomal deletion between switch regions that reside 5' of the IgM and one of the IgG constant region gene segments in the immunoglobulin heavy chain locus.

Identifier: GO:0048291
Synonyms: class switching to IgG isotypes; isotype switch recombination to IgG isotypes
Parent terms: is a isotype switching
Aspect: biological process
Evidence codes: IDA direct assay

Genes annotated directly (1):
- HSPD1 (heat shock protein family D (Hsp60) member 1): involved in, IDA PMID:16148103
